Organism: Homo sapiens
Source: miEAA, miRPathDB GO Cellular component mature

microRNAs (1):
hsa-miR-221-3p

microRNA set: cytoplasmic dynein complex
